Organism: Homo sapiens
Source: Probes & Drugs

Targets (9):
- CYP1A2 (cytochrome P450 family 1 subfamily A member 2): biochemical pActivity 4.7
- CYP2C19 (cytochrome P450 family 2 subfamily C member 19): biochemical pActivity 5.0
- CYP2D6 (cytochrome P450 family 2 subfamily D member 6 (gene/pseudogene)): biochemical pActivity 4.5
- CYP3A4 (cytochrome P450 family 3 subfamily A member 4): biochemical pActivity 4.8
- KCND3 (potassium voltage-gated channel subfamily D member 3): biochemical pActivity 5.85
- KCNE1 (potassium voltage-gated channel subfamily E regulatory subunit 1): cellular pActivity 4.82
- KCNQ1 (potassium voltage-gated channel subfamily Q member 1): antagonist; biochemical pActivity 4.52; cellular pActivity 4.81
- KMT2A (lysine methyltransferase 2A): biochemical pActivity 4.4
- MEN1 (menin 1): biochemical pActivity 4.4

Compound: PD051432
